acireductone synthase activity
Gallus gallus, Gene Ontology annotations

Catalysis of the reactions:5-methylsulfanyl-2,3-dioxopentyl phosphate + H2O = 1,2-dihydroxy-5-(methylsulfanyl)pent-1-en-3-one + phosphate.

Identifier: GO:0043874
Parent terms: is a phosphatase activity
Aspect: molecular function
Evidence codes: IBA biological aspect of ancestor; IEA electronic annotation

Genes annotated directly (1):
- ENOPH1 (enolase-phosphatase 1): enables, IEA; IBA
